Organism: Mus musculus
Source: Gene Ontology annotations
Aspect: biological process
Evidence codes: IBA biological aspect of ancestor; IEA electronic annotation; IGI genetic interaction; IMP mutant phenotype

Genes annotated directly (6):
- Eomes (eomesodermin): involved in, IMP PMID:10716450
- Gcm1 (glial cells missing homolog 1): acts upstream of or within, IMP PMID:10888880 | involved in, IBA
- Krt19 (keratin 19): acts upstream of or within, IGI with Krt8 (occurs in extraembryonic component) PMID:11062258
- Krt8 (keratin 8): acts upstream of or within, IGI with Krt19 (occurs in extraembryonic component) PMID:11062258
- Stk3 (serine/threonine kinase 3): acts upstream of or within, IGI with Stk4 (occurs in extraembryonic component) PMID:19786569 | involved in, IEA
- Stk4 (serine/threonine kinase 4): acts upstream of or within, IGI with Stk3 (occurs in extraembryonic component) PMID:19786569 | involved in, IEA

Further genes annotated to more specific terms (25):
Akt1 Ascl2 Cts7 Cts8 Dnajb6 E2f7 E2f8 Erf Fzd5 Gjb5 Grhl2 Hand1 Hectd1 Itgav Lif Mdfi Nr2f2 Plg Plk4 Prdm1 Senp2 Snai1 Sox15 Spint2 St14

GO term: cell differentiation involved in embryonic placenta development
The process in which a relatively unspecialized cell acquires specialized features of the embryonic placenta.
Identifier: GO:0060706
Parent terms: is a developmental process involved in reproduction; is a cell differentiation; part of embryonic placenta development
Child terms with annotated genes: epithelial cell differentiation involved in embryonic placenta development (3); trophoblast giant cell differentiation (18); spongiotrophoblast differentiation (4); glycogen cell differentiation involved in embryonic placenta development (1); syncytiotrophoblast cell differentiation involved in labyrinthine layer development (2)
